Organism: Homo sapiens
Source: Comparative Toxicogenomics Database

Marker or mechanism genes (8):
- KANSL1 (KAT8 regulatory NSL complex subunit 1): PMID 24056718
- STAG2 (STAG2 cohesin complex component): PMID 24056718
- NRAS (NRAS proto-oncogene, GTPase): PMID 24056718
- DCAF7 (DDB1 and CUL4 associated factor 7): PMID 24056718
- EZH2 (enhancer of zeste 2 polycomb repressive complex 2 subunit): PMID 24056718
- TP53 (tumor protein p53): PMID 24056718
- CTCF (CCCTC-binding factor): PMID 24056718
- RAD21 (RAD21 cohesin complex component): PMID 24056718

Disease: Leukemia, Megakaryoblastic, of Down Syndrome
Identifier: MESH:C566025
